phenobarbital
Homo sapiens, DSigDB

Evidence: ChEMBL activity

Targets (5):
- CYP1A2 (cytochrome P450 family 1 subfamily A member 2)
- CYP2C19 (cytochrome P450 family 2 subfamily C member 19)
- CYP2C9 (cytochrome P450 family 2 subfamily C member 9)
- CYP2D6 (cytochrome P450 family 2 subfamily D member 6 (gene/pseudogene))
- CYP3A4 (cytochrome P450 family 3 subfamily A member 4)
